microRNA set: dopamine:sodium symporter activity (GO:0005330)
Species: Homo sapiens
Database: miEAA, GO Annotations indirect mature

microRNAs (2):
hsa-miR-137-3p hsa-miR-491-5p
